# Familial normophosphatemic tumoral calcinosis

Organism: Homo sapiens
Source: Orphanet rare diseases and associated genes

Associated genes (1):
- SAMD9 (sterile alpha motif domain containing 9): disease-causing germline mutation(s) (loss of function), PMID:16960814 PMID:18094730

Identifier: ORPHA:306658
Parent terms: is a Familial tumoral calcinosis
